Childhood Osteosarcoma
Homo sapiens, DisGeNET, all sources

UMLS: C1332986
Class: Neoplastic Process

Score 0.1 to 0.3 (94):
- ACTB (actin beta)
- AKT1 (AKT serine/threonine kinase 1)
- APEX1 (apurinic/apyrimidinic endodeoxyribonuclease 1)
- CCND1 (cyclin D1)
- BCL2 (BCL2 apoptosis regulator)
- BGLAP (bone gamma-carboxyglutamate protein)
- BMP2 (bone morphogenetic protein 2)
- CASP3 (caspase 3)
- RUNX2 (RUNX family transcription factor 2)
- CCK (cholecystokinin)
- CD44 (CD44 molecule (IN blood group))
- CDK4 (cyclin dependent kinase 4)
- CDKN1A (cyclin dependent kinase inhibitor 1A)
- CDKN2A (cyclin dependent kinase inhibitor 2A)
- CRK (CRK proto-oncogene, adaptor protein)
- MAPK14 (mitogen-activated protein kinase 14)
- CCN2 (cellular communication network factor 2)
- CTNNB1 (catenin beta 1)
- EGF (epidermal growth factor)
- EGFR (epidermal growth factor receptor)
- EPHB2 (EPH receptor B2)
- ERBB2 (erb-b2 receptor tyrosine kinase 2)
- ERCC1 (ERCC excision repair 1, endonuclease non-catalytic subunit)
- ERCC2 (ERCC excision repair 2, TFIIH core complex helicase subunit)
- ESR1 (estrogen receptor 1)
- EZH2 (enhancer of zeste 2 polycomb repressive complex 2 subunit)
- FGFR1 (fibroblast growth factor receptor 1)
- FOXM1 (forkhead box M1)
- FN1 (fibronectin 1)
- FOS (Fos proto-oncogene, AP-1 transcription factor subunit)
- MTOR (mechanistic target of rapamycin kinase)
- GLI2 (GLI family zinc finger 2)
- GSK3B (glycogen synthase kinase 3 beta)
- HIF1A (hypoxia inducible factor 1 subunit alpha)
- HMGB1 (high mobility group box 1)
- IGF1 (insulin like growth factor 1)
- IGF1R (insulin like growth factor 1 receptor)
- IL1B (interleukin 1 beta)
- IL6 (interleukin 6)
- CXCL8 (C-X-C motif chemokine ligand 8)
- STMN1 (stathmin 1)
- MDM2 (MDM2 proto-oncogene)
- MMP2 (matrix metallopeptidase 2)
- MMP9 (matrix metallopeptidase 9)
- MT-CO2 (mitochondrially encoded cytochrome c oxidase II)
- MYC (MYC proto-oncogene, bHLH transcription factor)
- PCNA (proliferating cell nuclear antigen)
- ABCB1 (ATP binding cassette subfamily B member 1)
- PIK3CA (phosphatidylinositol-4,5-bisphosphate 3-kinase catalytic subunit alpha)
- PIK3CB (phosphatidylinositol-4,5-bisphosphate 3-kinase catalytic subunit beta)
- PIK3CD (phosphatidylinositol-4,5-bisphosphate 3-kinase catalytic subunit delta)
- PIK3CG (phosphatidylinositol-4,5-bisphosphate 3-kinase catalytic subunit gamma)
- MAPK1 (mitogen-activated protein kinase 1)
- MAPK3 (mitogen-activated protein kinase 3)
- PTEN (phosphatase and tensin homolog)
- PTH (parathyroid hormone)
- PTGS2 (prostaglandin-endoperoxide synthase 2)
- PTK2 (protein tyrosine kinase 2)
- RB1 (RB transcriptional corepressor 1)
- ROCK1 (Rho associated coiled-coil containing protein kinase 1)
- S100A4 (S100 calcium binding protein A4)
- SOX2 (SRY-box transcription factor 2)
- SPP1 (secreted phosphoprotein 1)
- STAT3 (signal transducer and activator of transcription 3)
- TBX5 (T-box transcription factor 5)
- ZEB1 (zinc finger E-box binding homeobox 1)
- TGFB1 (transforming growth factor beta 1)
- TNF (tumor necrosis factor)
- TP53 (tumor protein p53)
- VEGFA (vascular endothelial growth factor A)
- EZR (ezrin)
- CXCR4 (C-X-C motif chemokine receptor 4)
- AIMP2 (aminoacyl tRNA synthetase complex interacting multifunctional protein 2)
- TNFSF10 (TNF superfamily member 10)
- PROM1 (prominin 1)
- RECQL4 (RecQ like helicase 4)
- GRAP2 (GRB2 related adaptor protein 2)
- YAP1 (Yes1 associated transcriptional regulator)
- AHSA1 (activator of HSP90 ATPase activity 1)
- TBC1D9 (TBC1 domain family member 9)
- FBXW11 (F-box and WD repeat domain containing 11)
- RNF19A (ring finger protein 19A, RBR E3 ubiquitin protein ligase)
- POLDIP2 (DNA polymerase delta interacting protein 2)
- CD274 (CD274 molecule)
- TUG1 (taurine up-regulated 1)
- MALAT1 (metastasis associated lung adenocarcinoma transcript 1)
- MIR143 (microRNA 143)
- MIR145 (microRNA 145)
- MIR21 (microRNA 21)
- MIR214 (microRNA 214)
- MIR27A (microRNA 27a)
- MIR34A (microRNA 34a)
- MIR133B (microRNA 133b)
- MTCO2P12 (MT-CO2 pseudogene 12)

Score below 0.1, mostly text-mined (2114):
E2F1, FGF2, GSTP1, PLK1, PTH1R, SOX4, SOX9, TNFSF11, SIRT1, MTDH, MIR126, MIR144, MIR19A, FAS, BMI1, GDF2, HSPA4, CCN1, MET, TNFRSF11B, MAPK8, TGFA, PHLDA2, XIST, SATB2,
HPGDS, SETD2, WWOX, MEG3, MIR183, MIR20A, MIR22, MIR17HG, MIR335, PARP1, DHFR, ERCC5, GH1, NR3C1, HSP90AA1, MCL1, MMP13, POU5F1, MAPK7, PTHLH, RAC1, SLC2A1, VDR, WNT5A, COPS3,
BECN1, AURKB, WIF1, SEMA6A, FSD1, FSD1L, NEAT1, MIR140, MIR142, MIR150, MIR17, MIR203A, MIR221, MIR451A, MIR542, H3P10, ALB, ANXA5, CASP9, CASR, CTLA4, TIMM8A, FASN, FOXO1, GLI1,
GSTT1, HSPA5, IFI27, IGF2, KCNH1, SMAD2, NOTCH1, PSMD9, RAF1, ROS1, CXCL12, SPARC, THBS1, TWIST1, VIM, CUL4B, TNKS, ZNRD2, DCTN6, TMED7, GDE1, ZNF395, SLC12A9, HMGN5, TICAM2,
MIR132, MIR155, MIR199A1, MIR199A2, MIR206, MIR210, MIR217, MIR223, MIR30A, MIR503, POU5F1P3, POU5F1P4, UCA1, TMED7-TICAM2, COMMD3-BMI1, LOC110013312, H3P23, ATRX, BMP7, CDC20, CDK6, CLU, CXADR, EPAS1, ERBB4,
FOXO3, GRM4, GSTM1, HAS2, ICAM1, IGFBP5, KIT, CD99, MMP3, SERPINF1, PMP22, PPARG, PVT1, SDC2, SKP2, TIMP2, RECK, TNFRSF11A, PLAAT3, CDK19, SMUG1, SNHG1, LEF1, ACKR3, CD276,
BCAR4, MIR100, MIR106A, MIR130B, MIR134, MIR148A, MIR182, MIR195, MIR205, MIR212, MIR29A, MIR29B1, MIR93, MIR135B, MIR340, MIR382, MIR491, MIR664A, SNHG16, MICA, FOXC2-AS1, AKT2, ALDH1A1, XIAP, ARR3,
ATF4, ATM, BAX, BGN, CASP8, CCNB1, CCNE1, CD47, CDK11B, CDKN1B, CHEK1, DNMT1, DUSP1, E2F2, ECT2, EIF4E, ESR2, EWSR1, FGFR2, HMGA1, HSF1, HTC2, IGFBP3, IL1A, IL11RA,
IRS1, ITGB1, JAK2, KDR, KISS1, KIF22, LDHA, LIF, LOX, SMAD4, MDM4, MMP1, ABCC1, MSN, MTX1, YBX1, PAEP, PRKAR1A, MAP2K7, RELA, RNASE3, SATB1, CCL2, SIX1, SNAI1,
SPG7, SRC, SYT1, TAFAZZIN, TGFB2, HSP90B1, VCP, VWF, TP63, RIPK1, SQSTM1, KLF4, ROCK2, ZEB2, NR1I3, ABCB6, TRIM13, NDRG1, PDPN, LILRB1, CHEK2, PDCD4, NOB1, OBP2A, SIRT6,
DANCR, KMT2C, GAS5, GORASP1, WNK1, FER1L4, COL18A1, HAVCR2, SNHG12, SLCO6A1, PTRH1, SOX2-OT, GSTK1, MIR127, MIR139, MIR141, MIR152, MIR15A, MIR184, MIR186, MIR204, MIR29B2, MIR29C, MIR31, ZFAS1,
MIR328, MIR376C, MIR422A, MIR497, MIR486-1, CXADRP1, MIR33B, MIR590, MIR765, CDKN2B-AS1, HOTAIR, ADM, JAG1, ALK, ANPEP, ANXA2, APC, APRT, AR, BRCA2, CA9, CAV1, CDK1, CDH2, CDH11,
CDK2, COL1A1, CREB1, CRP, CTBP1, CYC1, DDB1, EDN1, EGR1, EPHA2, ERBB3, ERG, FBN1, FGFR3, FHIT, FLT1, GHR, GTF2H1, HDAC2, FOXA1, HOXA9, AGFG1, HES1, HSPB1, HSPB2,
TNC, IDH1, IFNA1, IFNA13, IFNG, IL2, IL6R, IL10, IL11, ITGA2, JUN, KRAS, LGALS1, LIMK1, LPA, LRP5, MAD2L1, SMAD1, SMAD7, MEF2D, MAP3K5, MFAP1, MKI67, MMP7, MMP16,
MNAT1, MTAP, MTHFR, MXI1, NME1, NOTCH3, ROR2, OXA1L, SERPINE1, PDGFRB, PECAM1, PFKFB3, CDK14, PIM1, PKM, PTPA, MAP2K1, RAC2, RAD51, TRIM27, RPE65, SFRP2, SLC1A3, SLC19A1, SP1,
AURKA, TERT, TGFBR1, TIMP3, TP73, TRAF6, NR1H2, UVRAG, TRPV1, WEE1, XRCC3, HMGA2, FZD1, ABCC3, TNFRSF10B, NR1I2, HSPB3, XPR1, RECQL5, ABCG2, ATG5, GDF15, DCAF1, HDAC9, HDAC4,
TRIM14, AGPAT2, KHDRBS1, PLK2, CKAP4, IL24, RASSF1, KLRK1, DKK1, PRAME, NUP62, LATS2, FOXP1, SGSM3, SENP1, SOST, ING4, DCTN4, FBXW7, POLE4, PAK5, GFOD3P, RAB22A, POLD4, EBF2,
GGCT, PDCD1LG2, ARHGAP24, RPAIN, AFAP1-AS1, IL33, SP7, MED19, ZEB1-AS1, MACC1, KMT5A, MIR106B, MIR107, MIR122, MIR130A, MIR136, MIR137, MIR18A, MIR181A2, MIR191, MIR192, MIR193A, MIR199B, MIR200B, MIR200C,
MIR211, MIR224, MIR23A, MIR23B, MIR25, MIR26B, MIR301A, MIR320A, MIR34C, MIR330, MIR370, MIR361, MIR375, MIR377, MIR381, MIR449A, MIR409, MIR410, MIR202, MIR493, MIR506, MIR421, OIP5-AS1, MIR708, MIR1908,
KLRC4-KLRK1, H3P5, AADAC, AGTR1, AHR, ALOX5, ALPP, AMBN, BIRC2, BIRC3, FASLG, RHOA, STS, ASS1, ATF3, ATIC, BMP4, BMP6, BMPR2, KLF5, BTF3P11, PTTG1IP, CALCA, CALR, CASP1,
CAT, CBFB, CCNA2, CCNC, CCNG1, CD86, CD36, CD63, CD151, CDH1, CDH4, CDK5, CDK8, CDK9, CEBPA, CEBPB, CHI3L1, CISH, COL11A2, KLF6, ATF2, CRYAB, CSF3, VCAN, CTSB,
CTSL, CYP19A1, DAXX, DCN, DDOST, DDX5, DPEP1, ATN1, E2F3, EDA, LPAR1, EP300, ERCC3, ERCC4, ESRRA, F3, EFEMP1, FGF1, FGF5, FOXF1, FOXC2, FOSB, FPGS, FPR2, FRA16D,
FRZB, NR5A2, FTL, GABPA, GFRA1, GLS, GPI, CXCR3, ARHGAP35, GRM5, MSH6, GZMB, H2AX, HDAC1, HK2, HLA-A, HLA-DOA, HMGCR, HOXB7, HOXC10, HRAS, HSD11B2, IRF8, IGF2R, IL2RA,
CXCR1, CXCR2, IL12A, TNFRSF9, ILK, ING2, ITGA6, ITGAV, JUNB, JUND, LGALS3, LIMK2, LSAMP, LUM, MDK, MECP2, MGMT, MICB, MID1, MIF, MAP3K10, MMP11, MMP14, MSH3, MST1,
MT2A, MT-ATP6, MUC4, NFE2L2, NME2, NPY, NOTCH2, CCN3, NOVA1, ODC1, OXTR, P2RX5, P2RX7, PRDX1, PRKN, PAX3, PAX6, PDGFB, PDK1, PLA2G4A, PLAU, PLD1, PML, POU2F1, PRKCA,
PRKCB, PRKCG, EIF2AK2, PSMC2, PTN, RDX, RECQL, RET, RFC1, RPS6KA3, S100A9, TSPAN31, CCL5, CX3CL1, MAP2K4, SFRP1, SRSF3, FBXW4, SHOX, SNAI2, FSCN1, SOX3, SOX5, SPINK1, STK11,
ADAM17, TBL1X, TCF7, TCF21, PPP1R11, TGFBI, TGM2, TIMP1, TLR4, TNFAIP1, TRPS1, UBE2I, UCN, USP1, KDM6A, VEGFC, NSD2, WNT1, WNT6, WNT7B, XBP1, YY1, FZD5, MLRL, TAM,
AXIN2, BAP1, SNHG3, CUL4A, HAT1, TNFRSF25, ADAM9, TNFRSF10A, NRP1, CFLAR, CCN4, SPHK1, MBD2, CLDN8, MTA1, LATS1, PDCD5, PTTG1, PDLIM7, NHERF1, MAPK8IP1, ADAMTS3, ADAMTS2, RAB3D, CLOCK,
TRAF4, MELK, TRIM66, HDAC6, BCL2L11, RANBP9, SPRY2, KLF2, TUBA1B, NDC80, TACC3, CIB1, ATG7, ARPC1A, PDLIM5, POSTN, IGF2BP1, USP39, PPARGC1A, FERMT2, RIPK3, NUDT21, KLF8, ATF6, NT5C2,
CNOT1, KDM4C, MCF2L, SASH1, ANGPTL2, SLC7A11, DCAF13, WWTR1, NOC2L, GNL3, RNU1-1, HBP1, LAMP3, DKK3, BRD7, GAL, PLEKHO1, ZBTB7A, SIRT7, FXYD6, NANS, SOX18, TET2, FKBP14, IMP3,
URGCP, DIABLO, MIB1, MMS19, BHLHE41, SNRNP25, TBL1XR1, HAND2-AS1, TET1, DCAF11, SRCIN1, MAP1LC3B, ZNRF3, ING5, FOXD2-AS1, SNHG7, NKD1, NKD2, FOXP2, TP53INP1, PRRT2, CYTOR, FOXP4, TWIST2, LINC00161,
SPC24, SATB2-AS1, IRX2, SKA1, HOXA11-AS, CASC2, EWSAT1, LYPD5, TUSC7, DLX6-AS1, TRIM59, LINC01116, SNHG5, DICER1-AS1, FENDRR, LINC00511, HAGLR, MIRLET7G, MIR10B, MIR125A, MIR146A, MIR149, MIR15B, MIR16-1, MIR181C,
MIR185, MIR187, MIR19B1, MIR208A, MIR215, MIR216A, MIR222, MIR299, MIR302A, MIR30C1, MIR30C2, MIR33A, MIR95, MIR98, BLID, MIAT, MIR338, MIR342, MIR374A, MIR376A1, MIR378A, MIR384, MIR424, MIR448, MIR363,
MIR485, MIR488, MIR490, MIR146B, MIR494, MIR495, MIR193B, MIR181D, MIR522, MIR499A, MIR504, HAS2-AS1, SNHG6, MNX1-AS1, PRB2, SNHG20, MIR539, MIR552, MIR564, MIR598, MIR618, MIR638, MIR645, MIR646, MIR92B,
MIR663A, POTEF, HULC, LOC730101, MIR671, MIR300, MIR885, MIR543, MIR874, MIR1247, MIR1301, MIR466, LINC01672, MIR210HG, SPRY4-IT1, NNT-AS1, PCAT1, LSINCT5, CDR1-AS, AAVS1, ABCA1, ACLY, ACTG2, ACTN4, ACTL6A,
ACYP2, ADORA3, ADRB2, AGER, AGT, APLNR, ALCAM, ALDH1B1, ALDOA, ALOX5AP, ALPI, ALPL, AMPH, ANCR, ANGPT2, ANXA1, ANXA3, ANXA6, APAF1, AIRE, BIRC5, APOD, KLK3, AQP1, AQP3,
AREG, ARG2, RHOB, ARL2, ATHS, ATR, AXL, B2M, BAG1, BARD1, BCHE, BCL2A1, BCL2L2, BCL6, BCL9, BCR, BDNF, BMP1, BMP3, BNIP3, BPHL, BRCA1, BRAF, BSG, KLF9,
BTF3, BTK, BUB1, CA8, DDR1, CALCR, CALML3, CAMK2A, CANX, CASP6, CAV2, RUNX1, CBFA2T3, CBR3, CCND3, CD247, CD6, CD14, MS4A1, CD28, CD40, CD81, CDC5L, CDC6, CDC25A,
CDC27, CDC34, CDC42, CDH3, CDH5, CDH6, CDH15, CDH18, CDKN1C, CDKN2B, CDKN2C, CDKN3, CETN1, CFL1, FOXN3, TPP1, CMA1, CCR5, CNN1, COL1A2, COL3A1, COL4A3, COL9A1, COL9A2, COL9A3,
COMP, SLC31A1, MAP3K8, CRABP2, CREBBP, CRIP1, CRY1, CRY2, CSE1L, CSF1R, CSF2, CSN3, CSNK1G2, CSPG4, CTAA1, CTAG1B, CTBP2, CTNND1, CTSK, CYBB, CYLD, CYP2B6, CYP3A4, CYP27B1, DAB2,
DAPK1, DCC, AKR1C1, GADD45A, DDX3X, DHX9, DDX10, DES, GSDME, DKC1, DMD, DNASE1L3, DNMT3B, DPP4, DPT, DPYD, DSG3, DSPP, DTX1, DTYMK, S1PR3, EDNRA, EDNRB, EEF1B2P2, EEF1D,
EFNA1, EGR2, EIF2S1, ELAVL2, ELF2, ELK1, CTTN, ENDOG, ENG, SLC29A1, EPHA7, EPS15, ESD, ETS1, ETS2, ETV5, EYA2, F2R, F8, FAT1, FBP1, FCN2, FEN1, FGD1, FGF13,
FGR, FHL2, VEGFD, FOXC1, FOXD1, FOXL1, FLI1, FLOT2, FLT3LG, FOLH1, FOLR1, FOLR2, FOSL2, FUS, FUT3, XRCC6, GAK, GAPDH, GAS1, GATA1, GATA3, GCG, GCHFR, GDF10, GFER,
GHRH, GJA1, GLI3, GLUL, GNAS, FFAR1, GRM1, GSN, GSTM3, HAL, HAS3, HDGF, HELLS, CFHR1, HGF, HIC1, HLA-DQA1, HLA-DQB1, HLA-DRB1, HLA-DRB4, HMGN1, HMGN2, HMOX1, HNF4A, HNRNPD,
HOXA5, HOXA13, HOXB1, HOXB2, HOXB8, HOXC8, HSD11B1, HTR2A, IAPP, IDH2, IFI16, IGFBP1, IGFBP7, IGHG3, RBPJ, IL1R1, IL12B, IL15, IL16, IL17A, IL18, IMPDH2, ING1, CXCL10, IRF1,
IRF2, ISG20, ITGA3, ITGA5, ITGAM, ITGB2, JAK1, CD82, KCNMA1, KCNQ1, KIF5B, KIF11, KRT19, L1CAM, FADS1, LMNA, LNPEP, LPL, LRP1, LRP6, LSS, LTA, LTBP2, TACSTD2, CAPRIN1,
MARCKS, MXD1, SMAD3, MAGEA4, MAGEA10, MCAM, MCM2, CD46, SMCP, RAB8A, MEN1, MELTF, MAP3K9, KMT2A, MME, MMP8, MNDA, MPO, MPP1, MPST, MSH2, MSI1, MSMB, MSX2, NUDT1,
MT-ND1, TRIM37, MMUT, MYCN, MYD88, MYL2, MYO10, CEACAM6, NUCLEOLIN, NELL1, NEU1, NFIB, NFIC, NFKB1, NGFR, NKX2-2, NOS1, NOS2, NPPB, NRAS, NTRK1, OLR1, ORC2, P2RY2, P4HB,
PAFAH1B1, PAWR, PAX1, PAX4, PAX7, PCK2, PCYT1A, PDE4A, PDGFA, PDGFRA, PDK4, PF4, PFKFB2, PFN2, PGAM1, PGC, PGF, SLC25A3, PHEX, SERPINB6, SERPINE2, PIGF, PIGR, PKD1, PLAUR,
PLCL1, PLCG1, PLCG2, PLG, PLXNA1, PMCH, POLA1, POLD1, POLR2C, POMC, PON1, POU1F1, MED1, PPP2R2A, PPP2R2B, PRKAA1, PRKAA2, PRKAB1, PRKDC, PRKG2, MAP2K3, DNAJC3, PRL, PRLR, PRNP,
PSMA6, PSMD10, PSMD12, PTCH1, PTGER1, PTPN6, PTPN7, PTPRZ1, PVR, PXN, RAB13, RAB27B, RAD21, RAP1A, RAP2B, RARA, RASA1, RBP2, OPN1LW, REG1A, REN, RENBP, REV3L, RFC2, RHAG,
RLN2, RNH1, RNU1-4, ROBO1, RPA3, RPL7A, RPL10, RPL34, RPS3, RPS6KB1, RPS9, RPS15A, S100A1, S100A2, S100A6, S100A8, S100A11, S100A12, S100B, SAA4, SAI1, MAPK12, SCN8A, CCL3, CCL18,
CCL24, CXCL6, CXCL5, SDC1, SDC4, SDHA, SDHC, SRSF1, SH3GL1, SIX3, SLC1A1, SLC2A4, SLC3A2, SLC16A1, SLC18A2, SLC20A1, SLC20A2, SLC22A2, SLPI, SMO, SMPD2, SNCA, SOAT1, SOD1, SPOCK1,
SREBF1, TRIM21, SSR1, SSX2, STAR, STAT1, STAT5A, SULT1E1, STIM1, SULT1A3, VAMP2, SYK, TAC1, TACR1, TAGLN, MAP3K7, TAL1, TAT, CNTN2, TBX2, TCF4, HNF1A, TCF3, TCF12, PRDX2,
TEAD1, TERF1, TERF2, NR2F1, TFRC, TGFB1I1, TGFBR3, TH, THBS3, THOP1, TIAM1, TMSB4X, TNFRSF1A, TNNC1, TOP3A, TP53BP1, TPM1, TPR, TPT1, CRISP2, NR2C2, TRAF3, HSP90B2P, TSHR, TTN,
TTR, TYMS, SMARCAD1, UBC, UBE2V1, SUMO1, UCHL1, UQCRC1, VASP, VCAM1, VIP, BEST1, VRK1, WNT2, WNT10B, WNT2B, WRN, WT1, XPA, XRCC1, XRCC5, YWHAE, YWHAG, YWHAZ, ZFX,
ZIC2, PRDM2, DAP3, USP7, SLBP, DEK, TFEB, MAFK, TUSC3, CSRP3, FOSL1, AD5, KMT2D, ALX1, GPR68, COIL, NCOA3, USP9X, NAA10, ARID1A, H4C9, AXIN1, FZD7, FZD8, FZD9,
H2BC21, H4C1, H4C4, H4C6, H4C12, H4C11, H4C3, H4C8, H4C2, H4C5, H4C13, H4C14, SPARCL1, SPOP, ULK1, NR0B2, RASAL1, CUL1, IRS4, PPM1D, PIK3R3, PARG, DGKZ, CBX4, KHSRP,
RUVBL1, SOCS1, EIF3A, EIF3B, EIF3C, EIF3H, VAMP8, PEA15, TRADD, CRADD, TNFSF9, TNFRSF6B, FADD, TNFRSF18, DLK1, IL18R1, INPP4B, CES2, NRP2, KAT2B, CDK5R1, PER2, IER3, VNN2, BUD31,
CPNE1, KYNU, F2RL3, SOCS3, SYT7, CLDN12, CLDN10, CLDN2, DIRAS3, TBX18, SLC16A4, SLC16A3, CCNB2, ATG12, NEURL1, DYRK1B, LPAR2, ZW10, BUB3, HACD1, RAB11B, MSC, SOCS6, CD163, TCEAL1,
SLIT2, LHX2, PPIG, ADIPOQ, TSIX, CHST2, NCR2, NCR1, MED27, QKI, EIF2AK3, ADAMTS4, ADAMTS1, EEF1E1, TP53I3, CXCL14, ABCG1, ISG15, ESPL1, DOCK4, EIF4A3, PIEZO1, RB1CC1, GAB2, TOX4,
DDX46, MFN2, MVP, AKT3, SRA1, HDAC5, ABCC5, DNM1L, NR1H3, HUWE1, PTPRU, PQBP1, ACTR2, TSPAN1, HIPK3, G3BP1, EBI3, ZNF197, TNK2, NBR2, LRRC17, ABCC4, RAMP2, APC2, DLEU1,
NMUR1, IKZF1, AKR1A1, TFG, SEMA3A, MYL9, PIAS3, CPQ, SPON1, GPNMB, CAP1, CREB3, CARM1, NCOA2, SEMA4D, KAT5, IPO8, UBD, DCTN2, SLC34A2, SIVA1, SORBS1, TXNRD2, SLCO1B1, MYL12A,
TXNIP, NPRL2, CXCR6, CTCF, TNFSF13B, PTGES3, PLK4, STAG2, NES, KDM5B, ZMYND11, WASF3, FRS2, CCL27, HPSE, HCP5, NMU, RAB10, MALT1, JTB, BLCAP, EHD1, BTG3, ERP29, IFI44L,
KCNQ1OT1, COPS5, GLIPR1, RAB31, WWP1, CNMD, TOPBP1, EMILIN1, CORO1A, FSTL1, STRAP, LZTS1, PTENP1, POLG2, CBX3, MGLL, RRAS2, PHLDA1, VASH1, ATG14, ZHX2, MMRN1, KDM2A, KDM4B, PDZD2,
PPRC1, COLGALT2, KDM6B, ATG4B, RHOBTB2, RRP12, TRIM2, USP22, WDR7, PUM2, SRGAP2, COTL1, SF3B1, HEY1, ICMT, BRD4, SUZ12, NNT, LPAR3, CCNDBP1, CLEC5A, CORO1C, PRND, LDOC1, TRIM29,
SGK3, CADM1, IL17RA, TNFAIP8, BACE2, TXN2, ARMC8, BRMS1, POT1, CLIC4, NGDN, ATRNL1, PRPF31, SPAG8, TINF2, NUPR1, AATF, GREM1, CKAP2, PELP1, SND1, NSG1, TSPAN13, MTBP, SND1-IT1,
BBC3, PDLIM3, PGAP2, BHLHE22, RABGEF1, KCNMB4, STK39, MCAT, MAT2B, DLL1, GIT1, BZW2, MCTS1, UBE2T, TBK1, UHRF1, RMC1, EFEMP2, KCNIP3, IL22, TRAT1, FOXP3, MED31, NDUFA13, ANGPTL4,
SDF4, LINC00328, NT5C3A, PLAC8, TNFRSF12A, ATRAID, LIMA1, TRIAP1, TDP2, RAB23, RTEL1, CDK12, RSF1, MAP3K20, IL17D, FGFRL1, TLR9, TREM2, TERF2IP, ANKIB1, KRT20, P4HTM, FBLIM1, MBTD1, NSD3,
SEMA4C, LAMTOR1, MARCHF1, MOCOS, ATG16L1, KIF26B, ANO1, WRAP53, CDCA8, MSTO1, CEP55, PRMT6, RCBTB1, NAT10, PACC1, DRAM1, LGR4, CAMK2N1, SOX6, FERMT1, MFN1, RABL6, KDM4D, IPO9, PAG1,
UBAP2, ZC4H2, MYDGF, METTL3, CTPS2, RPRM, RETN, ZC3HAV1, GPR137, SPHK2, DPYSL5, CHPT1, PDXP, UTP3, PCBP4, PNPLA2, GOPC, LPAR5, CD248, PLXDC1, RALGAPB, SALL4, TMIGD3, BIRC6, MTUS1,
HACE1, WDR48, CIP2A, FANCM, NCOA5, HES4, RAP2C, ZNF410, CXCL16, OVOL2, IL21, SCPEP1, SENP2, TGIF2, SRR, UBE2O, CLSTN2, LRRC4, TNMD, DCLRE1C, DEPTOR, TUT1, RAPH1, TRPM8, ASPSCR1,
MAPKAP1, IRX1, MUL1, TIPE2, VTCN1, COLGALT1, SUV39H2, SLC25A22, ATAD5, DHDDS, WLS, PHC3, NRSN2, SEMA6D, ZC3H12A, ASRGL1, RUBCNL, FBXO11, ULBP2, ULBP1, TNKS2, WNT5B, SLC38A1, NUF2, RASSF5,
SOX7, FERMT3, ITCH, RASSF4, TMPRSS13, MAGT1, BRMS1L, SPZ1, KDM2B, MYO18B, CBX2, ORAI1, WNT3A, LMLN, GADD45GIP1, STARD13, LINC00473, TBL1Y, PRMT9, SPOCD1, SHKBP1, MYOCD, TTYH2, MYL12B, EGLN3,
CDCA5, LARP4, GLCCI1, HELQ, CYGB, TNFRSF13C, CTHRC1, PANX3, PRAP1, CPXM2, TMEM45B, H4C16, TPPP2, TIPE1, LINC00628, NMS, IL31RA, CD109, DBH-AS1, LINC00028, STK35, CFAP251, A2ML1, APCDD1, ILF3-DT,
CILP2, CCDC80, CMTM8, PAQR3, DAB2IP, AMOT, FEZF1-AS1, CBLL2, FBXO39, UBXN2A, RASSF6, LINC00858, ASXL1, PRSS55, NAIF1, RTKN2, FOXK1, SCUBE3, ZNRF2, ATP6V1C2, CTAG1A, IL27, ADGRF1, SBF2-AS1, FOXR1,
HNF1A-AS1, FBXL19-AS1, LINC00324, METRNL, LAMA1, LINC00323, HOXA-AS2, SNHG15, SACK1H, SCARA5, SCAI, FFAR4, TMEM119, LINC01139, STING1, H3P44, PWAR4, ZNF699, USP17L2, TBPL2, PEDS1, PEDS1-UBE2V1, IFITM5, USP17L9P, MIR100HG,
GASAL1, LINC01194, MIRLET7B, MIRLET7D, MIRLET7I, MIR154, MIR16-2, MIR188, MIR190A, MIR198, MIR24-1, MIR34B, MIR7-1, MIR7-2, MIR7-3, MIR96, MIR99B, MIR151A, MIR302B, MIR323A, MIR326, MIR337, MIR339, MIR346, MIR372,
MIR373, MIR196B, MIR379, MIR423, MIR425, DUXAP9, MIR4435-2HG, MIR31HG, MIR429, H4C15, MIR20B, MIR433, MIR323B, MIR452, MIR489, MIR511, MIR492, MIR432, MIR496, MIR520B, MIR524, MIR519D, MIR520D, MIR501, MIR502,
MIR505, MIR509-1, MIR487A, CERNA2, CRNDE, BCRP1, H3P16, LINC00273, NME1-NME2, MIR544A, MIR449B, MIR567, MIR569, MIR570, MIR577, MIR582, MIR584, MIR586, MIR596, MIR599, MIR603, MIR610, MIR613, MIR624, MIR625,
MIR627, MIR628, MIR630, MIR635, MIR641, MIR642A, MIR643, MIG7, MIR660, MIR661, SNHG4, SSX2B, LINC00460, USP17L24, USP17L25, USP17L26, USP17L27, USP17L28, USP17L29, USP17L30, CDK11A, NBAT1, CCR2, MIR758, MIR454,
MIR802, TSL, MIR876, MIR744, MIR873, MIR216B, MIR935, MIR940, MIR208B, MIR944, MIR889, MIR190B, MIR939, TMPO-AS1, CD24, MIR1224, MIR1225, MFT2, CASC11, ADPGK-AS1, LOXL1-AS1, DNAJC3-DT, H3C9P, MIR1284, MIR1200,
MIR1286, MIR1182, MIR1248, MIR1296, MIR1205, MIR1258, MIR1269A, MIR1270, MIR1294, MIR1228, MIR1271, MIR1253, MIR1238, MIR1281, MIR1304, MIR1972-1, DLG2-AS1, MIR761, MIR449C, HOTTIP, MIR3200, MIR4262, MIR3928, LINC01133, ITGB2-AS1,
LUCAT1, LINC00963, CBR3-AS1, PCAT6, THORLNC, TTN-AS1, CCAT1, RAB11B-AS1, LINC00968, TMX2-CTNND1, MIR4695, MIR499B, MIR4443, MIR2682, H3P12, HIF1A-AS2, FALEC, LINC-ROR, FOXP4-AS1, PANDAR, NPTN-IT1, BLACAT1, CCAT2, B4GALT1-AS1, LNCNEF,
GHET1, CSAG2, WWOX-AS1, HAGLROS, PACERR, MYOSLID, UPK3B, CERNA3, NKILA, CCEPR, LINC01705, LOC110351180, BTG3-AS1, H3P47
